Organism: Rattus norvegicus
Source: Rat Genome Database disease ontology annotations
Evidence codes: ISO sequence orthology

Genes annotated directly (1):
- Afp: ISO from CTD; ISO from OMIM; ISO from ClinVar PMID:25741868

Disease: Alpha-Fetoprotein Deficiency
Identifier: DOID:9001493
Synonyms: AFPD
Parent terms: is a inherited metabolic disorder
